Organism: Homo sapiens
Source: ChEA3 tissue library, cervix
Content: genes co-expressed with the factor in samples of this tissue

Co-expressed genes (300):
REDIC1 CAMK1D RPL12P20 CAV3 RP11-212D19.5 WNK1 CTD-2083E4.5 POGZ RP11-328C8.2 AC002400.1 PP2D1 EPB41 FAM221B LA16C-431H6.6 PLET1 RP4-814D15.1 SPTLC3 SHMT1P1 CTD-2146O16.1 AGO1 RP11-556O9.3 ATP1B1P1 RP11-46A10.6 CTD-2228K2.2 SPDYE2
CTD-2017C7.3 OR7E117P NANOGP5 SPDYE21 HPR COQ10BP2 RPL7P21 MRPL35P1 NRBF2P5 CTB-2L9.1 RP11-81B10.2 GABRQ AADACL3 TEX38 AC023271.1 SH3GL1P1 RP11-692M12.5 RP13-225O21.5 CTD-2012J19.1 RP11-553D4.2 PRDX3P2 RP11-504G3.4 POLHP1 SPDYE16 RP11-457I16.4
OCLM RPL12P44 HIGD1AP16 STK33 RP11-101O6.2 SLC13A4 C1orf146 PATE4 YPEL5P2 RP11-201O14.1 FSTL4 RPS2P41 TCF20 UBE2CP1 SCMH1 BNIP3P42 BTF3L4P1 RP11-411G7.2 FADS1 FCF1P7 OR5BH1P CCT7P1 LDHAL6FP VDAC1P11 AC004893.10
PEG10 RPS3P2 CTD-2339M3.1 CYCSP11 RP5-1073F15.1 NUTM2F RP11-95I19.2 TEAD1 RLIMP2 SH3BP5 PTPN14 AC083862.6 GGT8P EIF4BP5 HNRNPH1P1 RP11-624D20.1 RP11-95J11.1 USP48 BX072566.1 LHX4 TPM3P1 RP3-406A7.5 RP11-325E14.5 RP11-831F12.3 COX5BP2
COX7CP1 AC114812.9 CBX3P5 NFIB SF3A3P2 POTED RP11-11N6.1 RP11-8L18.2 CTC-830E23.1 RP11-214K3.5 KCNIP3 RP11-662B19.1 MFSD1P1 SEPTIN7P1 ALG3P1 RP11-382D8.3 KRT8P4 RP11-170N16.2 RP11-393I2.2 RP11-629O1.3 RP1-136J15.1 MARK3P3 MTATP6P24 RP11-188C12.2 MTCYBP3
RAC1P7 WFDC12 AL023806.1 RP11-57B24.2 MTND1P3 RP3-407E4.3 HDAC1P2 RP3-348I23.3 RP11-572M11.2 RP11-478C1.8 AC079741.2 DPRXP3 NUTM2HP RP11-241J12.1 H2AZP4 ORC2 MYOCD BANF1P1 RP11-268I9.1 U51561.1 COX6B1P5 GTF2IP9 RP11-274J7.3 RP11-718B12.5 RPL36AP48
ST8SIA3 ZSCAN5DP PRPS1P2 RP11-764I5.1 RP3-389A20.5 RP11-548K12.12 PHB1P15 COX6CP10 RP11-247I13.6 RP11-731C17.1 ATP5MFP6 RP11-109M19.4 AC013410.2 MIPEPP1 DUX4 AC007256.5 RP11-927P21.6 MTND4LP9 RANP9 RCVRN RP11-9M16.3 PIK3C2B RP4-612C19.2 GTF3AP1 RP11-356O22.4
GABRB2 RP4-581O6.1 AC007312.3 RP11-667M19.5 PHF5AP1 RP11-692E14.1 DYRK1A H3P26 FABP5P15 AC131056.6 AC016909.2 MINDY4 RP11-359B20.1 PHB1P2 AC013286.1 AIG1P1 MYBPH AC013410.1 RP11-302M6.4 RP11-174O3.3 MYL6P2 RP11-144H23.2 KIF25 CTD-2010I16.1 POTEB
SNX18P7 CCNT1 AC010132.11 CTC-493P15.2 COX7A2P1 ATP6V0CP2 RP11-82O19.2 AC012513.4 MTCO3P2 SNRPGP3 LRRC38 SERBP1P4 TCEA1P4 RP11-20I20.1 AMMECR1LP1 MARK2P9 ANP32CP RPL7P57 CYP4A22 AC005351.1 RP11-589M4.4 IGKV1OR2-108 RPS15AP10 RP11-325E5.4 MROH5
RHBDL3 MAP2K4P1 TTC23L CCDC83 RP11-1060J15.3 RPL26P9 FLACC1 RP11-46A10.8 AC013470.8 RP11-460B17.1 MORF4L1P1 AL121578.7 TBCAP2 ZNF29P RP11-241F15.10 PTP4A1 EIF4HP1 KATNAL2 RPEL1 INSRR MED1 OFD1P17 TRAJ30 PDE1C EMSY
CLDN2 TNMD CHCHD4P3 CTAGE14P RP11-74D7.1 RP13-685P2.7 PRSS48 RP11-330C7.3 RP11-413N13.1 RP11-927P21.12 NUTM1 SULT1C5P ROBO1 RP4-592A1.2 RP11-715F3.1 RP4-809F4.1 RP11-167P22.4 RP4-758J24.4 SRRM2 OR7E155P OR2W6P SPDYE22P FOSL1P1 RP11-82K18.2 PIP5K1A
RP11-410C4.2 H1-1 SPDYE8 RPS20P33 RAP1AP RP11-174N3.4 PAICSP1 RP3-425C14.6 RP11-162A12.3 ATP5MC1P6 CTA-313A17.2 DRP2 PDE8B NOP9 RP11-603J24.7 COX6CP13 HSFX2 ARHGAP35 SELENOV SOCS7 DNAJC19P6 ANGPTL8 ATXN7 HNRNPA1P49 AC080125.1

Transcription factor: TSHZ2 (teashirt zinc finger homeobox 2)
